cysteine-type endopeptidase inhibitor activity involved in apoptotic process
Mus musculus, Gene Ontology annotations

Binds to and stops, prevents or reduces the activity of a cysteine-type endopeptidase involved in the apoptotic process.

Identifier: GO:0043027
Parent terms: is a cysteine-type endopeptidase regulator activity involved in apoptotic process
Aspect: molecular function
Evidence codes: IBA biological aspect of ancestor; IDA direct assay; IEA electronic annotation; IMP mutant phenotype; ISO sequence orthology; ISS sequence or structural similarity

Genes annotated directly (10):
- Prdx5 (peroxiredoxin 5): enables, IEA; ISO
- Cd27 (CD27 antigen): enables, ISS; IEA; ISO
- Prdx3 (peroxiredoxin 3): enables, IEA; ISO
- Gas6 (growth arrest specific 6): enables, ISS; IEA; ISO
- Tnfsf14 (tumor necrosis factor (ligand) superfamily, member 14): enables, ISS; IEA; ISO
- Tnfaip8 (tumor necrosis factor, alpha-induced protein 8): enables, ISS; IBA; ISO
- Bcl2a1d (B cell leukemia/lymphoma 2 related protein A1d): enables, IDA PMID:15728238
- Nol3 (nucleolar protein 3 (apoptosis repressor with CARD domain)): enables, IBA; IEA; ISO
- Birc5 (baculoviral IAP repeat-containing 5): enables, ISS; IBA; ISO
- Vil1 (villin 1): enables, IMP PMID:18198174

Genes annotated directly: enables, ISO (9):
Bcl2l1 Serpinb9 Serpinb9b Serpinb9c Serpinb9d Serpinb9e Serpinb9f Serpinb9g Serpinb9h

Genes annotated directly: enables, IBA (4):
- Birc2 (baculoviral IAP repeat-containing 2)
- Birc3 (baculoviral IAP repeat-containing 3)
- Birc7 (baculoviral IAP repeat-containing 7)
- Xiap (X-linked inhibitor of apoptosis)

Genes annotated directly: enables, IEA (5):
- Naip1 (NLR family, apoptosis inhibitory protein 1)
- Naip2 (NLR family, apoptosis inhibitory protein 2)
- Naip5 (NLR family, apoptosis inhibitory protein 5)
- Naip6 (NLR family, apoptosis inhibitory protein 6)
- Naip7 (NLR family, apoptosis inhibitory protein 7)
